Organism: Homo sapiens
Source: Harmonizome dataset Pathway Commons Protein-Protein Interactions
Set type: interacting protein
Association: protein-protein associations from low-throughput or high-throughput protein-protein interaction data
Measurement: association by data aggregation

Genes (443):
AAK1, AAMP, ACAT1, ACTA2, ACTB, ACTBL2, AGL, AGO1, AGO2, AHSA1, ALB, ALDH3A2, ALYREF, ANK2, ANKFY1, ARG1, ATG16L1, ATG3, ATG4B, ATG7, ATP5F1A, ATP5F1B, ATP6V1G2, AZGP1, BCL2L2-PABPN1,
C18orf32, C1QBP, CAD, CALR, CAND1, CANX, CAPZB, CARM1, CCT2, CCT3, CCT6A, CCT7, CDC5L, CDSN, CHTOP, CKAP4, CKB, CLTC, CLTCL1, COPS5, CPSF6, CSTA, CTPS1, CTSA, CUL3,
DAP3, DAZAP1, DDX1, DDX17, DDX21, DDX24, DDX3X, DDX5, DGAT2L7P, DHX15, DHX30, DHX36, DHX9, DLST, DNAJA1, DNAJC10, DOK1, DOK7, DPF2, DSG1, DSG4, DSP, DUT, DYNC1LI1, EBNA1BP2,
EEF1A1, EEF1A2, EEF1B2, EEF1G, EEF2, EFTUD2, EIF2AK2, EIF4A1, ELAVL1, ENO1, ENO2, EPRS1, EWSR1, EXOSC3, FAU, FLG2, FTO, FTSJ3, FUS, G3BP1, G3BP2, GABARAP, GABARAPL2, GAPDH, GARS1,
GFAP, GM2A, GPC6, GPI, GRWD1, GSTP1, GTF3C3, GTPBP4, GUCY2F, H1-10, H1-2, H2AC4, H2BC13, H2BC21, H4C6, HACD3, HADHA, HADHB, HNRNPA0, HNRNPA1, HNRNPA2B1, HNRNPA3, HNRNPAB, HNRNPC, HNRNPD,
HNRNPDL, HNRNPF, HNRNPH1, HNRNPH2, HNRNPH3, HNRNPK, HNRNPL, HNRNPM, HNRNPR, HNRNPU, HNRNPUL1, HSD17B10, HSP90AA1, HSP90AA2P, HSP90AB1, HSP90B1, HSPA1B, HSPA1L, HSPA4, HSPA4L, HSPA5, HSPA6, HSPA7, HSPA8, HSPA9,
HSPB1, HSPD1, HSPE1, HSPH1, HYOU1, IGF2BP1, IGF2BP3, ILF2, ILF3, IMPDH2, IPO5, IRGQ, JUP, KARS1, KEAP1, KHSRP, KRT1, KRT10, KRT13, KRT14, KRT16, KRT2, KRT24, KRT3, KRT31,
KRT33B, KRT35, KRT5, KRT6A, KRT6B, KRT6C, KRT71, KRT75, KRT76, KRT77, KRT78, KRT80, KRT82, KRT85, KRT9, KYAT3, LANCL1, LARP1, LGALS3BP, LIN7A, LRRC15, LUC7L2, LYAR, MAP1B, MARS1,
MATR3, MCCC2, MDH2, MIF, MOV10, MPP2, MTPN, MYBBP1A, NAP1L1, NAP1L4, NBR1, NCBP1, NEDD4, NEK9, NFKB1, NIPSNAP1, NIPSNAP2, NOC3L, NOM1, NOP2, NPM1, NUCLEOLIN, NUDT1, NUDT21, NUP210,
NUP88, P4HB, PABPC1, PABPC4, PABPN1, PACS1, PAICS, PAIP2, PCMT1, PDCD6, PDIA3, PDIA6, PDXK, PEBP1, PFN1, PFN2, PHB1, PHB2, PHGDH, PKM, PKP1, PLOD1, PLOD3, PLRG1, POLR2E,
PPIA, PPP1CC, PPP2R1A, PPP3CB, PRDX1, PRDX2, PRDX3, PRDX4, PRDX6, PRKCI, PRKDC, PRMT1, PRPF19, PRPF38B, PRPF6, PRPH, PSPC1, PTBP1, PUF60, PURA, PWP1, PYGL, RAB11FIP5, RAE1, RANBP2,
RANBP6, RBBP4, RBM28, RBM34, RBM39, RBM4B, RBMXL2, RCBTB1, RCN2, RFC1, RFC2, RFC4, RO60, RPL10, RPL10A, RPL10L, RPL11, RPL12, RPL13, RPL13A, RPL14, RPL15, RPL18, RPL19, RPL21,
RPL22, RPL23, RPL23A, RPL24, RPL27, RPL28, RPL3, RPL30, RPL31, RPL34, RPL35A, RPL36, RPL4, RPL5, RPL6, RPL7, RPL7A, RPL8, RPLP0, RPLP1, RPLP2, RPS10, RPS11, RPS13, RPS15A,
RPS16, RPS17, RPS18, RPS19, RPS2, RPS20, RPS23, RPS24, RPS25, RPS3, RPS4X, RPS5, RPS6, RPS7, RPS8, RPS9, RPTN, RRP1, RSL1D1, RTCB, RTRAF, S100A9, SDHA, SEC23A, SEC23B,
SEC24C, SERBP1, SERPINB3, SERPINH1, SF3B4, SFPQ, SLC25A3, SLC25A5, SMARCA4, SMARCB1, SMARCC1, SMARCC2, SMC1A, SNRNP200, SNRNP27, SNRNP70, SNRPA, SNRPB, SNRPC, SNRPD1, SNRPD2, SNRPD3, SNRPE, SNRPF, SNRPG,
SPTAN1, SPTBN1, SQSTM1, SRSF1, SRSF10, SRSF11, SRSF2, SRSF3, SRSF4, SRSF5, SRSF7, SSB, SSBP1, SSR4, STBD1, STIP1, STRAP, STRBP, SYNCRIP, TAF15, TARDBP, TBC1D2B, TCP1, TFG, TGM1,
TGM3, THOC6, TIA1, TIAL1, TMEM160, TNRC6B, TOP1, TRA2A, TRAP1, TRIM21, TRIM28, TRIM45, TSLIG3A, TSR2, TTBK2, TUBA1C, TUBA4A, TUBB, TUBB1, TUBB4B, TUFM, TUT4, TXN, U2AF1, U2AF2,
UBA5, UBA52, UNC80, VIM, VSIG8, WBP2, WDR5, WDR62, WDR77, XRCC5, XRCC6, XRN2, YAE1, YBX1, YBX3, YWHAE, YWHAZ, ZNF638

Gene set: TMC1
transmembrane channel-like 1. This gene is considered a member of a gene family predicted to encode transmembrane proteins. The specific function of this gene is unknown; however, it is known to be required for normal function of cochlear hair cells. Mutations in this gene have been associated with progressive postlingual hearing loss and profound prelingual deafness. [provided by RefSeq, Jul 2008] (NCBI Entrez Gene Database, 117531)
Link: http://www.ncbi.nlm.nih.gov/gene/117531
